Organism: Mus musculus
Source: miEAA, GO Annotations indirect mature

microRNAs (26):
mmu-miR-466m-5p, mmu-miR-185-5p, mmu-miR-343, mmu-miR-466p-5p, mmu-miR-466n-5p, mmu-miR-1187, mmu-miR-466j, mmu-miR-297b-5p, mmu-miR-466h-5p, mmu-miR-466d-5p, mmu-miR-19a-3p, mmu-miR-466i-5p, mmu-miR-669m-5p, mmu-miR-9-5p, mmu-miR-3473a, mmu-miR-466e-5p, mmu-miR-24-3p, mmu-miR-425-5p, mmu-miR-466a-5p, mmu-miR-466k, mmu-miR-466l-5p, mmu-miR-881-3p, mmu-miR-19b-3p, mmu-miR-297a-5p, mmu-miR-882,
mmu-miR-297c-5p

microRNA set: sleep (GO:0030431)
